Organism: Homo sapiens
Source: Enrichr library GeDiPNet 2023
Set type: genes associated with a disease
Resource: http://gedipnet.bicnirrh.res.in/

Genes (21):
- FLT4 (fms related receptor tyrosine kinase 4)
- VEGFA (vascular endothelial growth factor A)
- GJC2 (gap junction protein gamma 2)
- FLT1 (fms related receptor tyrosine kinase 1)
- PTPRB (protein tyrosine phosphatase receptor type B)
- COL18A1 (collagen type XVIII alpha 1 chain)
- GJA4 (gap junction protein alpha 4)
- PLCG1 (phospholipase C gamma 1)
- KRAS (KRas proto-oncogene, GTPase)
- CSF3 (colony stimulating factor 3)
- CCND1 (cyclin D1)
- HRAS (HRas proto-oncogene, GTPase)
- KDR (kinase insert domain receptor)
- TP53 (tumor protein p53)
- CTNNB1 (catenin beta 1)
- VEGFC (vascular endothelial growth factor C)
- ANGPT2 (angiopoietin 2)
- TEK (TEK receptor tyrosine kinase)
- JUN (Jun proto-oncogene, AP-1 transcription factor subunit)
- PALB2 (partner and localizer of BRCA2)
- MYC (MYC proto-oncogene, bHLH transcription factor)

Gene set: Hemangiosarcoma
